# TG(18:1(11Z)/o-18:0/20:5(5Z,8Z,11Z,14Z,17Z))

Organism: Homo sapiens
Source: Harmonizome dataset HMDB Metabolites of Enzymes
Set type: metabolite
Association: protein-metabolite associations by manual literature curation
Measurement: association by literature curation

Genes (34):
- LIPE (lipase E, hormone sensitive type)
- PNPLA4 (patatin like domain 4, phospholipase and triacylglycerol lipase)
- APOA5 (apolipoprotein A5)
- APOE (apolipoprotein E)
- MOGAT2 (monoacylglycerol O-acyltransferase 2)
- LIPF (lipase F, gastric type)
- PNPLA3 (patatin like domain 3, 1-acylglycerol-3-phosphate O-acyltransferase)
- PNLIPRP2 (pancreatic lipase related protein 2 (gene/pseudogene))
- CD36 (CD36 molecule (CD36 blood group))
- PNLIP (pancreatic lipase)
- LIPA (lipase A, lysosomal acid type)
- CEL (carboxyl ester lipase)
- DGAT2 (diacylglycerol O-acyltransferase 2)
- CETP (cholesteryl ester transfer protein)
- DGAT1 (diacylglycerol O-acyltransferase 1)
- APOA1 (apolipoprotein A1)
- LIPG (lipase G, endothelial type)
- APOA4 (apolipoprotein A4)
- CPT1A (carnitine palmitoyltransferase 1A)
- MTTP (microsomal triglyceride transfer protein)
- MOGAT3 (monoacylglycerol O-acyltransferase 3)
- APOC3 (apolipoprotein C3)
- PLB1 (phospholipase B1)
- PNLIPRP1 (pancreatic lipase related protein 1)
- CPT1B (carnitine palmitoyltransferase 1B)
- MOGAT1 (monoacylglycerol O-acyltransferase 1)
- APOB (apolipoprotein B)
- SLC27A1 (solute carrier family 27 member 1)
- P4HB (prolyl 4-hydroxylase subunit beta)
- CPT2 (carnitine palmitoyltransferase 2)
- LIPC (lipase C, hepatic type)
- LPL (lipoprotein lipase)
- MGLL (monoglyceride lipase)
- CES1 (carboxylesterase 1)

Link: http://www.hmdb.ca/metabolites/HMDB49698
